tRNA methyltransferase complex
Dictyostelium discoideum, Gene Ontology annotations

A multimeric protein complex involved in the methylation of specific nucleotides in tRNA.

Identifier: GO:0043527
Parent terms: is a methyltransferase complex
Child terms with annotated genes: tRNA (m1A) methyltransferase complex (2); tRNA (m2G10) methyltransferase complex (2)
Aspect: cellular component
Evidence codes: IBA biological aspect of ancestor; IEA electronic annotation

Genes annotated directly (4):
- DDB_G0268718 (hypothetical protein): part of, IBA
- DDB_G0293380 (hypothetical protein): part of, IEA
- mettl1 (tRNA -methyltransferase): part of, IBA
- wdr4 (WD40 repeat-containing protein): part of, IBA

Further genes annotated to more specific terms (4):
- DDB_G0285489 (hypothetical protein)
- trmt11 (tRNA guanosine-2'-O-methyltransferase 11)
- trmt6 (tRNA (adenine-N(1)-)-methyltransferase non-catalytic subunit)
- trmt61 (tRNA (adenine-N(1)-)-methyltransferase catalytic subunit)
